Gene list: condensed nuclear chromosome (GO:0000794)
Species: Caenorhabditis elegans
Database: WormEnrichr library Coexpression Predicted GO Cellular Component 2018
Set type: genes predicted for the term from their co-expression with genes already linked to it

Genes (68):
clk-2, sep-1, wago-1, ani-1, scc-1, plk-1, npp-15, mut-7, M116.5, deps-1, msh-2, ntl-2.2, lex-1, smc-6, icp-1, sin-3, htp-3, glh-3, isw-1, fcd-2, aspm-1, ztf-8, apc-1, pole-1, smc-4,
nmy-2, rtel-1, him-1, him-17, ythc-2, puf-8, rcor-1, npp-10, wdr-5.3, klp-19, gon-4, cpb-3, dna-2, hcp-1, ima-2, ego-1, snpc-1.2, gla-3, smc-5, gld-3, rad-51, met-2, rrf-3, rga-3, zim-3,
rad-54.L, orc-1, ima-1, spd-5, wee-1.3, mes-4, cep-1, zyg-9, tim-1, glp-1, mre-11, wrn-1, hsr-9, pold-1, msh-5, hira-1, hrde-1, hcp-4
